Cell type: Osteogenic cell, Adipose tissue
Species: Mus musculus
Database: CellMarker 2.0
Cell Ontology: CL:0001035
Papers: A stromal cell population that inhibits adipogenesis in mammalian fat depots. Nature 2018 (PMID 29925944)
Tissue: Adipose tissue
Condition: normal

Marker genes (6):
- Bglap (bone gamma carboxyglutamate protein): experiment (PMID 29925944)
- Alpl (alkaline phosphatase, liver/bone/kidney): experiment (PMID 29925944)
- Col1a1 (collagen, type I, alpha 1): experiment (PMID 29925944)
- Sp7 (Sp7 transcription factor 7): experiment (PMID 29925944)
- Ogn (osteoglycin): experiment (PMID 29925944)
- Runx2 (runt related transcription factor 2): experiment (PMID 29925944)
